ARID4B (AT-rich interaction domain 4B) (part 5 of 5)
Homo sapiens, GTRD 20.06

Method: at least one ChIP-seq meta-cluster of the factor in the promoter, -1000 to +100 bp from the transcription start site

Bound genes, continued:
SF1, SF3A1, SF3A2, SF3A3, SF3B1, SF3B2, SF3B3, SF3B4, SF3B5, SF3B6, SFI1, SFN, SFPQ, SFR1, SFRP4, SFSWAP, SFT2D1, SFT2D2, SFT2D3, SFTPC, SFXN1, SFXN2, SFXN3, SFXN4, SFXN5,
SGCE, SGF29, SGK1, SGK2, SGK3, SGMS1, SGMS2, SGO1, SGO2, SGPL1, SGSH, SGSM2, SGTA, SGTB, SH2B1, SH2B2, SH2B3, SH2D3C, SH2D5, SH2D6, SH2D7, SH3BGRL3, SH3BP1, SH3BP2, SH3BP4,
SH3BP5, SH3BP5L, SH3D19, SH3GL1, SH3GLB1, SH3GLB2, SH3KBP1, SH3PXD2A, SH3PXD2B, SH3RF1, SH3RF2, SH3TC1, SH3TC2, SH3TC2-DT, SH3YL1, SHANK2, SHARPIN, SHB, SHBG, SHC1, SHC2, SHCBP1, SHFL, SHISA2, SHISA5,
SHKBP1, SHLD2, SHLD3, SHMT1, SHOC2, SHPK, SHQ1, SHROOM1, SHTN1, SIAH1, SIAH2, SIDT2, SIGIRR, SIGMAR1, SIK2, SIK3, SIKE1, SIL1, SIMC1, SIN3A, SINHCAF, SIPA1, SIPA1L1, SIPA1L3, SIRAL1,
SIRAL2, SIRPA, SIRT1, SIRT2, SIRT3, SIRT4, SIRT6, SIRT7, SIT1, SIVA1, SIX1, SIX4, SIX5, SKA1, SKA2, SKA3, SKAP2, SKI, SKIC2, SKIC3, SKIC8, SKIDA1, SKIL, SKOR1-AS1, SKP1,
SKP2, SLAIN2, SLBP, SLC10A3, SLC11A2, SLC12A1, SLC12A2, SLC12A2-DT, SLC12A4, SLC12A6, SLC12A7, SLC12A9, SLC12A9-AS1, SLC13A3, SLC13A5, SLC15A4, SLC16A1, SLC16A13, SLC16A14, SLC16A3, SLC16A4, SLC16A5, SLC16A6, SLC17A2, SLC17A5,
SLC17A6, SLC17A9, SLC18B1, SLC19A1, SLC19A2, SLC1A4, SLC1A5, SLC20A1, SLC20A2, SLC22A11, SLC22A23, SLC22A31, SLC22A4, SLC22A5, SLC22A9, SLC23A1, SLC23A2, SLC24A1, SLC25A1, SLC25A10, SLC25A11, SLC25A12, SLC25A13, SLC25A14, SLC25A15,
SLC25A16, SLC25A17, SLC25A19, SLC25A20, SLC25A21, SLC25A22, SLC25A23, SLC25A25, SLC25A26, SLC25A28, SLC25A29, SLC25A3, SLC25A30, SLC25A32, SLC25A33, SLC25A34, SLC25A35, SLC25A36, SLC25A37, SLC25A38, SLC25A39, SLC25A4, SLC25A40, SLC25A42, SLC25A44,
SLC25A45, SLC25A46, SLC25A5, SLC25A5-AS1, SLC25A51, SLC25A53, SLC26A1, SLC26A11, SLC26A2, SLC26A6, SLC27A1, SLC27A2, SLC27A4, SLC27A5, SLC28A1, SLC28A2-AS1, SLC29A1, SLC29A3, SLC2A1, SLC2A1-DT, SLC2A10, SLC2A11, SLC2A13, SLC2A2, SLC2A3,
SLC2A4, SLC2A4RG, SLC2A8, SLC2A9, SLC2A9-AS1, SLC30A1, SLC30A10, SLC30A4, SLC30A5, SLC30A6, SLC30A6-DT, SLC30A7, SLC30A9, SLC31A1, SLC31A2, SLC33A1, SLC33A2, SLC34A1, SLC34A2, SLC34A3, SLC35A1, SLC35A2, SLC35A3, SLC35A4, SLC35A5,
SLC35B1, SLC35B3, SLC35B4, SLC35C1, SLC35D1, SLC35D2, SLC35D4, SLC35E1, SLC35E2B, SLC35E3, SLC35F2, SLC35F5, SLC35F6, SLC35G1, SLC35H1, SLC36A1, SLC36A3, SLC36A4, SLC37A1, SLC37A2, SLC37A3, SLC37A4, SLC38A1, SLC38A10, SLC38A12,
SLC38A2, SLC38A2-AS1, SLC38A3, SLC38A4-AS1, SLC38A6, SLC38A7, SLC38A9, SLC39A1, SLC39A10, SLC39A11, SLC39A13, SLC39A14, SLC39A3, SLC39A4, SLC39A6, SLC39A7, SLC39A8, SLC39A9, SLC3A2, SLC40A1, SLC41A3, SLC41A3-AS1, SLC43A1, SLC43A2, SLC44A1,
SLC44A2, SLC44A3, SLC44A3-AS1, SLC44A4, SLC45A3, SLC45A4, SLC46A1, SLC47A2, SLC48A1, SLC49A4, SLC4A11, SLC4A1AP, SLC4A2, SLC4A3, SLC4A7, SLC4A8, SLC4A8-AS1, SLC50A1, SLC51A, SLC51B, SLC52A2, SLC5A2, SLC5A3, SLC5A4-AS1, SLC5A6,
SLC60A1, SLC60A2, SLC60A2-DT, SLC61A1, SLC66A1, SLC66A2, SLC66A3, SLC67A1, SLC67A2, SLC68A1, SLC6A11, SLC6A12, SLC6A13, SLC6A6, SLC6A8, SLC6A9, SLC71A1, SLC71A2, SLC71A3P, SLC75A1, SLC7A1, SLC7A11, SLC7A2-IT1, SLC7A5, SLC7A6,
SLC7A6OS, SLC7A7, SLC8A2, SLC8B1, SLC9A1, SLC9A3-OT1, SLC9A5, SLC9A6, SLC9A7, SLC9A8, SLC9B1, SLC9D1, SLCO2A1, SLCO2B1, SLCO4A1, SLCO4C1, SLCO5A1, SLCO5A1-AS1, SLF1, SLF2, SLFN5, SLIRP, SLIT2, SLK, SLMAP,
SLTM, SLU7, SLX4, SLX4IP, SLX9, SMAD2, SMAD3, SMAD3-AS1, SMAD4, SMAD5, SMAD6, SMAD7, SMAGP, SMAP1, SMAP2, SMARCA2, SMARCA4, SMARCAD1, SMARCAD1-DT, SMARCAL1, SMARCC1, SMARCC2, SMARCD1, SMARCD2, SMC1A,
SMC1B, SMC2, SMC3, SMC4, SMC5, SMC6, SMCHD1, SMCO4, SMCR8, SMDT1, SMG1, SMG1P1, SMG1P3, SMG1P5, SMG5, SMG6, SMG7, SMG7-AS1, SMG8, SMIM1, SMIM10L2B, SMIM12, SMIM13, SMIM14, SMIM14-DT,
SMIM15, SMIM19, SMIM2-AS1, SMIM20, SMIM24, SMIM26, SMIM29, SMIM29-AS1, SMIM36, SMIM5, SMIM7, SMLR1, SMNDC1, SMOC1, SMOX, SMPD1, SMPD2, SMPD3, SMPD4, SMS, SMTN, SMU1, SMUG1, SMURF1, SMURF2,
SMYD4, SMYD5, SNAI1, SNAI2, SNAI3, SNAI3-AS1, SNAP23, SNAP25-AS1, SNAP29, SNAP47, SNAPC1, SNAPC3, SNAPC4, SNAPC5, SNAPIN, SND1, SNED1, SNF8, SNHG1, SNHG10, SNHG11, SNHG12, SNHG16, SNHG17, SNHG18,
SNHG19, SNHG20, SNHG21, SNHG25, SNHG26, SNHG29, SNHG3, SNHG31, SNHG32, SNHG33, SNHG4, SNHG5, SNHG7, SNIP1, SNORA13, SNORA16A, SNORA17A, SNORA17B, SNORA21, SNORA26, SNORA3A, SNORA48, SNORA50C, SNORA57, SNORA64,
SNORA74C-1, SNORA74D, SNORA78, SNORA80B, SNORC, SNORD104, SNORD105, SNORD110, SNORD118, SNORD12B, SNORD12C, SNORD13, SNORD13P3, SNORD14B, SNORD15A, SNORD16, SNORD18A, SNORD1C, SNORD2, SNORD25, SNORD26, SNORD27, SNORD32A, SNORD33, SNORD34,
SNORD35B, SNORD3J, SNORD42B, SNORD43, SNORD45C, SNORD46, SNORD48, SNORD49A, SNORD50B, SNORD54, SNORD55, SNORD58B, SNORD59A, SNORD60, SNORD71, SNORD84, SNORD95, SNRNP200, SNRNP25, SNRNP27, SNRNP40, SNRNP48, SNRNP70, SNRPA, SNRPA1,
SNRPA1-DT, SNRPB, SNRPB2, SNRPC, SNRPD1, SNRPD2, SNRPD3, SNRPE, SNRPF, SNRPF-DT, SNRPG, SNRPN, SNTG1, SNU13, SNUPN, SNURF, SNW1, SNX1, SNX10, SNX10-AS1, SNX11, SNX12, SNX13, SNX14, SNX15,
SNX16, SNX17, SNX18, SNX2, SNX25, SNX25P1, SNX27, SNX29, SNX3, SNX30, SNX30-DT, SNX31, SNX4, SNX5, SNX6, SNX7, SNX8, SNX9, SOAT1, SOBP, SOCS1, SOCS2, SOCS3, SOCS3-DT, SOCS4,
SOCS5, SOCS6, SOCS7, SOD1, SOD2, SON, SORBS1, SORBS2, SORBS3, SORD2P, SORL1, SORL1-AS1, SORT1, SOS1, SOS2, SOWAHB, SOWAHC, SOX12, SOX13, SOX18, SOX2-OT, SOX5, SOX6, SOX9, SOX9-AS1,
SP100, SP110, SP140L, SP2, SP3, SP4, SP6, SP7, SP9, SPACA5, SPACA6, SPACA9, SPAG1, SPAG16, SPAG4, SPAG5, SPAG7, SPAG8, SPART, SPAST, SPATA1, SPATA13, SPATA17, SPATA2, SPATA20,
SPATA24, SPATA2L, SPATA33, SPATA4, SPATA41, SPATA6, SPATA6L, SPATA7, SPATC1L, SPATS2, SPATS2L, SPC24, SPC25, SPCS1, SPCS2, SPCS3, SPDL1, SPDYC, SPECC1, SPECC1L, SPECC1L-ADORA2A, SPEF1, SPEF2, SPEG, SPEN,
SPEN-AS1, SPG11, SPG21, SPHK1, SPHK2, SPICE1, SPIDR, SPIN1, SPIN2B, SPIN3, SPINK4, SPINT2, SPIRE1, SPIRE2, SPMIP4, SPMIP6, SPNS1, SPOCD1, SPOCK2, SPON2, SPOP, SPOPL, SPOUT1, SPP1, SPPL2A,
SPPL2B, SPPL3, SPRED1, SPRED2, SPRING1, SPRTN, SPRY1, SPRY2, SPRY4, SPRYD3, SPRYD4, SPRYD7, SPSB1, SPSB3, SPTAN1, SPTB, SPTBN1, SPTBN4, SPTBN5, SPTLC1, SPTLC2, SPTSSB, SPTY2D1, SQLE, SQLE-DT,
SQOR, SQSTM1, SRA1, SRARP, SRBD1, SRC, SRCAP, SRCAP-AS1, SRCIN1, SRD5A1, SRD5A3-AS1, SREBF1, SREBF2, SREK1, SREK1IP1, SRF, SRFBP1, SRGAP1, SRGAP2, SRGAP2B, SRGAP2C, SRGAP3, SRM, SRP14, SRP14-DT,
SRP19, SRP54, SRP68, SRP72, SRP72P2, SRP9, SRPK1, SRPK2, SRPRA, SRR, SRRD, SRRM1, SRRM2, SRRM2-AS1, SRRM3, SRRM5, SRRT, SRSF1, SRSF10, SRSF11, SRSF2, SRSF3, SRSF4, SRSF5, SRSF6,
SRSF7, SRSF8, SRSF9, SRXN1, SS18L1, SS18L2, SSB, SSBP1, SSBP3, SSBP4, SSC4D, SSH1, SSH2, SSNA1, SSR1, SSR2, SSR3, SSR4, SSRP1, SSTR5, SSTR5-AS1, SSU72, SSU72-AS1, SSUH2, SSX2IP,
ST13, ST20, ST20-MTHFS, ST3GAL1, ST3GAL2, ST3GAL3, ST3GAL5, ST3GAL6, ST6GAL1, ST6GALNAC2, ST6GALNAC4, ST6GALNAC6, ST7-AS1, ST7-OT4, ST7L, ST8SIA1, STAB1, STAG1, STAG1-DT, STAG2, STAG3, STAG3L3, STAG3L4, STAG3L5P, STAM,
STAM-DT, STAM2, STAMBP, STAP2, STAR, STARD10, STARD13, STARD3, STARD4, STARD5, STARD6, STARD7, STARD8, STARD9, STAT1, STAT2, STAT3, STAT4, STAT4-AS1, STAT5B, STAT6, STAU1, STAU2, STC2, STEAP1,
STEAP2, STEAP2-AS1, STEAP4, STEEP1, STIL, STIM1, STIM2, STIM2-AS1, STIMATE, STIMATE-MUSTN1, STIP1, STK10, STK11, STK11IP, STK16, STK17A, STK17B, STK24, STK25, STK3, STK32C, STK33, STK35, STK36, STK38,
STK38L, STK4, STK4-DT, STK40, STKLD1, STMN1, STMN3, STMP1, STN1, STOM, STOML1, STPG1, STPG3, STRADA, STRADB, STRAP, STRIP1, STRN, STRN3, STRN4, STT3A, STT3A-AS1, STT3B, STUB1, STUB1-DT,
STUM, STX10, STX12, STX16, STX16-NPEPL1, STX17, STX18, STX18-AS1, STX1A, STX2, STX3, STX4, STX5, STX5-DT, STX6, STX7, STX8, STXBP1, STXBP2, STXBP4, STXBP5L, STYK1, STYX, STYXL1, SUB1,
SUCLA2, SUCLA2-AS1, SUCO, SUDS3, SUFU, SUGCT, SUGP1, SUGP2, SUGT1, SUGT1-DT, SUGT1P3, SUGT1P4-STRA6LP, SUGT1P4-STRA6LP-CCDC180, SULF2, SULT1A1, SULT1A2, SULT1C2, SULT2A1, SULT6B1, SUMF2, SUMO1, SUMO3, SUN1, SUN2, SUN3,
SUOX, SUPT16H, SUPT20H, SUPT3H, SUPT4H1, SUPT5H, SUPT6H, SUPT7L, SUPV3L1, SURF1, SURF2, SURF4, SUSD2, SUSD6, SUV39H1, SUV39H2, SUZ12, SVBP, SVIL, SVIL-AS1, SVIP, SVOP, SWI5, SWT1, SYAP1,
SYBU, SYCE3, SYCP2, SYDE1, SYDE2, SYF2, SYMPK, SYN1, SYN3, SYNCRIP, SYNDIG1L, SYNE1, SYNE2, SYNE3-AS1, SYNE4, SYNGAP1, SYNGR2, SYNGR3, SYNJ1, SYNJ2BP, SYNJ2BP-COX16, SYNM, SYNPO2L-AS1, SYNRG, SYP,
SYPL1, SYS1, SYS1-DBNDD2, SYT1, SYT14, SYT17, SYT4, SYT5, SYT7, SYT8, SYT9, SYT9-AS1, SYTL1, SYVN1, SZRD1, SZT2, TAB1, TAB2, TAB3, TACC1, TACC2, TACC3, TACO1, TACR1-AS1, TADA1,
TADA2A, TADA2B, TAF1, TAF10, TAF11, TAF12, TAF13, TAF15, TAF1A, TAF1A-AS1, TAF1B, TAF1C, TAF1D, TAF2, TAF3, TAF4, TAF5, TAF5L, TAF6, TAF6L, TAF8, TAF9, TAF9B, TAFA2, TAFA4,
TAFA5, TAFAZZIN, TAGAP-AS1, TAGLN2, TALDO1, TAMALIN, TAMM41, TANGO2, TANGO6, TANK, TAOK1, TAOK2, TAOK3, TAP1, TAP2, TAPBP, TAPBPL, TAPT1, TARBP2, TARDBP, TARS1, TARS2, TAS1R1, TAS1R3, TASOR,
TASOR2, TASP1, TATDN1, TATDN2, TATDN3, TAX1BP1, TAX1BP1-AS1, TBC1D1, TBC1D10A, TBC1D10B, TBC1D10C, TBC1D12, TBC1D13, TBC1D14, TBC1D15, TBC1D16, TBC1D17, TBC1D19, TBC1D2, TBC1D20, TBC1D22A, TBC1D22B, TBC1D23, TBC1D25, TBC1D2B,
TBC1D31, TBC1D4, TBC1D5, TBC1D8, TBC1D8-AS1, TBC1D8B, TBC1D9, TBC1D9B, TBCB, TBCC, TBCCD1, TBCD, TBCEL, TBCK, TBK1, TBKBP1, TBL1X, TBL1XR1, TBL2, TBL3, TBP, TBPL1, TBX1, TBX10, TBX2,
TBX3, TBXAS1, TCAF1, TCAF2, TCAM1P, TCAP, TCEA1, TCEA2, TCEAL1, TCEAL4, TCEANC, TCEANC2, TCERG1, TCF12, TCF19, TCF25, TCF3, TCF7, TCF7L1, TCF7L2, TCFL5, TCHP, TCIRG1, TCOF1, TCP1,
TCP11L1, TCP11L2, TCTA, TCTN1, TCTN2, TCTN3, TDG, TDP1, TDP2, TDRD10, TDRD3, TDRD7, TDRKH, TDRKH-AS1, TDRP, TEAD1, TEAD2, TEAD4, TECPR1, TECPR2, TECR, TEDC1, TEDC2, TEF, TEFM,
TEKT1, TELO2, Telomerase-vert, TEN1, TEN1-CDK3, TENM3, TENT2, TENT4A, TENT4B, TENT5A, TENT5B, TENT5C, TENT5C-DT, TEP1, TEPSIN, TERC, TERF1, TERF2, TERT, TESC, TESK1, TESMIN, TET1, TET3, TEX10,
TEX14, TEX14BP, TEX19, TEX2, TEX22, TEX261, TEX264, TEX30, TEX38, TEX55, TEX9, TF, TFAM, TFAP2A, TFAP4, TFB2M, TFCP2, TFDP1, TFDP2, TFE3, TFEB, TFF1, TFF3, TFG, TFIP11,
TFIP11-DT, TFPI, TFPT, TFR2, TFRC, TGDS, TGFB1, TGFB2, TGFB3, TGFBI, TGFBR1, TGFBR2, TGFBR3, TGIF1, TGIF2, TGIF2-RAB5IF, TGILR, TGM2, TGM4, TGOLN2, TGS1, THADA, THAP1, THAP10, THAP11,
THAP12, THAP2, THAP3, THAP4, THAP5, THAP6, THAP7, THAP7-AS1, THAP8, THAP9, THAP9-AS1, THBS1, THBS3, THBS3-AS1, THEM4, THEM6, THG1L, THOC1, THOC2, THOC3, THOC5, THOP1, THPO, THRA, THRAP3,
THRB, THSD4, THTPA, THUMPD1, THUMPD2, THUMPD3, THUMPD3-AS1, THYN1, TIA1, TIAL1, TICAM1, TICRR, TIFA, TIGAR, TIGD1, TIGD2, TIGD4, TIGD5, TIGD6, TIGD7, TIGIT, TIMCC, TIMELESS, TIMM10, TIMM10B,
TIMM13, TIMM17A, TIMM21, TIMM22, TIMM23, TIMM23B, TIMM29, TIMM44, TIMM50, TIMM8A, TIMM8B, TIMM9, TIMMDC1, TIMP1, TIMP2, TIMP3, TINAGL1, TINF2, TIPARP, TIPE1, TIPE2, TIPIN, TIPRL, TIRAP, TIRAP-AS1,
TJAP1, TJP1, TJP2, TJP3, TK1, TK2, TKFC, TKT, TLCD1, TLCD2, TLCD3A, TLCD3B, TLCD4, TLCD4-RWDD3, TLE2, TLE3, TLE4, TLE6, TLK2, TLL2, TLN1, TLNRD1, TLR3, TLR9, TLX2,
TM2D1, TM2D2, TM4SF1, TM4SF1-AS1, TM4SF19-AS1, TM4SF5, TM7SF2, TM7SF3, TM9SF1, TM9SF2, TM9SF3, TM9SF4, TMA16, TMA7, TMBIM1, TMBIM4, TMBIM6, TMC4, TMC6, TMC7, TMC8, TMCC1, TMCC1-DT, TMCC2, TMCC3,
TMCO1, TMCO2, TMCO4, TMCO6, TMED1, TMED10, TMED2, TMED3, TMED5, TMED7, TMED7-TICAM2, TMED8, TMED9, TMEM101, TMEM102, TMEM105, TMEM106A, TMEM106B, TMEM106C, TMEM107, TMEM11, TMEM11-DT, TMEM115, TMEM120A, TMEM120B,
TMEM121, TMEM123, TMEM126A, TMEM126B, TMEM127, TMEM128, TMEM129, TMEM131, TMEM132A, TMEM132B, TMEM134, TMEM135, TMEM138, TMEM139, TMEM140, TMEM144, TMEM147, TMEM147-AS1, TMEM14A, TMEM14B, TMEM14B-DT, TMEM14C, TMEM150A, TMEM150B, TMEM160,
TMEM161A, TMEM161B, TMEM161B-DT, TMEM165, TMEM167A, TMEM167B, TMEM167B-DT, TMEM169, TMEM170A, TMEM170B, TMEM175, TMEM177, TMEM179, TMEM179B, TMEM18, TMEM18-DT, TMEM181, TMEM182, TMEM183A, TMEM184A, TMEM184C, TMEM186, TMEM187, TMEM191B, TMEM191C,
TMEM198, TMEM198B, TMEM200A, TMEM200B, TMEM200C, TMEM203, TMEM205, TMEM208, TMEM209, TMEM214, TMEM216, TMEM217, TMEM219, TMEM220, TMEM220-AS1, TMEM222, TMEM223, TMEM230, TMEM231, TMEM232, TMEM234, TMEM237, TMEM242, TMEM243, TMEM245,
TMEM248, TMEM25, TMEM250, TMEM254, TMEM255B, TMEM256, TMEM258, TMEM259, TMEM260, TMEM263, TMEM263-DT, TMEM266, TMEM267, TMEM268, TMEM30A-DT, TMEM35B, TMEM37, TMEM38A, TMEM39A, TMEM39B, TMEM41A, TMEM42, TMEM43, TMEM44, TMEM45A,
TMEM45B, TMEM50A, TMEM50B, TMEM51, TMEM51-AS1, TMEM52, TMEM54, TMEM59, TMEM60, TMEM62, TMEM63A, TMEM64, TMEM65, TMEM67, TMEM68, TMEM69, TMEM70, TMEM72-AS1, TMEM74B, TMEM79, TMEM82, TMEM86B, TMEM87A, TMEM87B, TMEM9,
TMEM91, TMEM94, TMEM97, TMEM9B, TMF1, TMIGD3, TMOD3, TMPO, TMPO-AS1, TMPOP2, TMPRSS6, TMPRSS9, TMSB10, TMSB4XP4, TMT1A, TMT1B, TMTC1, TMTC2, TMTC3, TMTC4, TMUB1, TMUB2, TMX1, TMX2, TMX2-CTNND1,
TMX3, TMX4, TNFAIP1, TNFAIP2, TNFAIP3, TNFRSF10A, TNFRSF10A-DT, TNFRSF10B, TNFRSF10C, TNFRSF10D, TNFRSF11A, TNFRSF14, TNFRSF18, TNFRSF19, TNFRSF1A, TNFRSF21, TNFSF10, TNFSF13, TNFSF4, TNIK, TNIP1, TNIP2, TNK2, TNKS, TNKS2,
TNKS2-DT, TNNI3, TNNT1, TNPO1, TNPO2, TNPO3, TNRC18, TNRC6A, TNRC6B, TNRC6C, TNRC6C-AS1, TNS1, TNS2, TNS2-AS1, TNS3, TOB1, TOB1-AS1, TOB2, TOE1, TOGARAM1, TOGARAM2, TOLLIP, TOLLIP-DT, TOM1, TOM1L1,
TOM1L2, TOMM20, TOMM22, TOMM34, TOMM40, TOMM40L, TOMM5, TOMM6, TOMM7, TONSL, TOP1, TOP1MT, TOP2A, TOP2B, TOP3A, TOP3B, TOPBP1, TOPORS, TOR1A, TOR1AIP1, TOR1AIP2, TOR1B, TOR2A, TOR3A, TOR4A,
TOX3, TOX4, TP53, TP53BP1, TP53BP2, TP53I3, TP53INP1, TP53INP2, TP53RK, TP53TG1, TPCN1, TPCN2, TPD52L1, TPD52L2, TPGS1, TPH2, TPI1, TPI1P2, TPK1, TPM1, TPM2, TPM3, TPM3P9, TPM4, TPMT,
TPP1, TPP2, TPPP3, TPR, TPRA1, TPRG1L, TPRKB, TPRN, TPST1, TPT1, TPX2, TRA2A, TRA2B, TRABD, TRABD-AS1, TRABD2B, TRADD, TRAF2, TRAF3IP2-AS1, TRAF4, TRAF6, TRAF7, TRAFD1, TRAIP, TRAK1,
TRAK2, TRAM1, TRAM2, TRAM2-AS1, TRAP1, TRAPPC1, TRAPPC10, TRAPPC11, TRAPPC12, TRAPPC13, TRAPPC14, TRAPPC2B, TRAPPC2L, TRAPPC3, TRAPPC4, TRAPPC5, TRAPPC6A, TRAPPC6B, TRAPPC8, TRAPPC9, TRBV29OR9-2, TRCR1, TRDMT1, TREX1, TREX2,
TRGV1, TRGV7, TRHDE, TRIAP1, TRIB1, TRIB3, TRIM11, TRIM13, TRIM15, TRIM17, TRIM2, TRIM23, TRIM24, TRIM25, TRIM26, TRIM27, TRIM28, TRIM29, TRIM32, TRIM33, TRIM35, TRIM36, TRIM37, TRIM38, TRIM39,
TRIM4, TRIM41, TRIM44, TRIM45, TRIM46, TRIM47, TRIM50, TRIM52, TRIM56, TRIM58, TRIM62, TRIM65, TRIM67, TRIM69, TRIM7, TRIM74, TRIM8, TRIM9, TRIO, TRIOBP, TRIP10, TRIP11, TRIP12, TRIP13, TRIP4,
TRIR, TRIT1, TRMO, TRMT1, TRMT10A, TRMT10B, TRMT10C, TRMT11, TRMT112, TRMT13, TRMT1L, TRMT2A, TRMT44, TRMT5, TRMT6, TRMT61A, TRMT61B, TRMU, TRNAU1AP, TRNP1, TRNT1, TROAP, TRPC1, TRPC4AP, TRPC7,
TRPM3, TRPM4, TRPT1, TRPV2, TRPV3, TRUB1, TRUB2, TSACC, TSC1, TSC2, TSC22D2, TSC22D3, TSC22D4, TSEN15, TSEN2, TSEN34, TSEN54, TSFM, TSG101, TSGA10, TSHR, TSHZ1, TSKU, TSKU-AS1, TSLIG1,
TSLIG2, TSLIG3B, TSLIG3C, TSN, TSNARE1, TSNAX, TSNAX-DISC1, TSNAX-DT, TSNAXIP1, TSPAN1, TSPAN10, TSPAN12, TSPAN19, TSPAN3, TSPAN33, TSPAN4, TSPAN9, TSPEAR-AS1, TSPO, TSPOAP1, TSPYL1, TSPYL2, TSPYL4, TSR1, TSR2,
TSR3, TSSC4, TSSK3, TSSK6, TSTD2, TSTD3, TTBK2, TTC1, TTC12, TTC12-DT, TTC13, TTC14, TTC14-DT, TTC16, TTC17, TTC19, TTC21A, TTC21B, TTC23, TTC23L, TTC23L-AS1, TTC27, TTC28, TTC28-AS1, TTC3,
TTC31, TTC32, TTC33, TTC34, TTC36-AS1, TTC38, TTC39A, TTC39B, TTC39C, TTC4, TTC41P, TTC5, TTC6, TTC7A, TTC8, TTC9C, TTF1, TTF2, TTI1, TTI2, TTK, TTL, TTLL1, TTLL11, TTLL12,
TTLL13, TTLL4, TTLL5, TTLL7, TTLL9, TTPAL, TUBA1B, TUBA1C, TUBA3FP, TUBA4A, TUBB, TUBB2A, TUBB2B, TUBB3, TUBB4B, TUBB8P1, TUBD1, TUBE1, TUBG2, TUBGCP3, TUBGCP4, TUBGCP5, TUBGCP6, TUFM, TUFT1,
TUG1, TULP3, TULP4, TUSC2, TUT1, TUT4, TUT7, TVP23B, TVP23C, TVP23C-CDRT4, TWF1, TWF2, TWF2-DT, TWNK, TWSG1-DT, TXLNA, TXN, TXN2, TXNDC11, TXNDC12, TXNDC15, TXNDC16, TXNDC17, TXNDC5, TXNDC9,
TXNIP, TXNL1, TXNL4A, TXNL4B, TXNRD1, TXNRD2, TYK2, TYMP, TYMS, TYRO3, TYSND1, TYW1, TYW1B, TYW3, TYW5, TZMP1, U2AF1, U2AF1L4, U2AF2, U2SURP, U2SURP-AS1, U47924.2, U8, UAP1, UAP1L1,
UBA1, UBA2, UBA3, UBA5, UBA52, UBA6, UBA6-DT, UBA7, UBAC1, UBAC2, UBAC2-AS1, UBALD1, UBALD2, UBAP1L, UBAP2, UBAP2L, UBASH3B, UBB, UBC, UBE2A, UBE2B, UBE2C, UBE2D1, UBE2D2, UBE2D3,
UBE2D4, UBE2E1, UBE2E3, UBE2F, UBE2F-SCLY, UBE2G1, UBE2G2, UBE2H, UBE2I, UBE2I-AS1, UBE2J2, UBE2L3, UBE2L6, UBE2M, UBE2N, UBE2O, UBE2Q1, UBE2Q2P1, UBE2Q2P11, UBE2Q2P13, UBE2Q2P6, UBE2Q2P7, UBE2R2, UBE2R2-AS1, UBE2T,
UBE2V1, UBE2V1P4, UBE2V2, UBE2W, UBE2Z, UBE3A, UBE3B, UBE3C, UBE3D, UBE4A, UBE4B, UBFD1, UBIAD1, UBL3, UBL5, UBL7, UBL7-DT, UBN1, UBN2, UBOX5, UBP1, UBQLN1, UBQLN1-AS1, UBQLN2, UBQLN4,
UBR1, UBR2, UBR3, UBR4, UBR5, UBR7, UBTD1, UBTF, UBXN1, UBXN10, UBXN11, UBXN2A, UBXN2B, UBXN6, UBXN8, UCHL3, UCHL5, UCK1, UCKL1, UCN2, UCP2, UEVLD, UFC1, UFD1, UFD1-AS1,
UFSP1, UFSP2, UGCG, UGGT1, UGGT2, UGP2, UGT2A3, UGT2B10, UGT2B4, UHMK1, UHRF1, UHRF2, UICLM, UIMC1, ULK1, ULK3, ULK4, UMAD1, UMPS, UNC119, UNC119B, UNC13A, UNC13B, UNC45A, UNC50,
UNC79, UNC80, UNC93B1, UNG, UNK, UNKL, UNKL-AS1, UPB1, UPF1, UPF2, UPF3A, UPF3B, UPK2, UPP1, UPP2, UPRT, UQCC1, UQCC2, UQCC3, UQCC4, UQCC5, UQCC6, UQCR10, UQCR11, UQCRB,
UQCRB-AS1, UQCRC1, UQCRC2, UQCRFS1-DT, UQCRH, UQCRQ, URAHP, URB1, URB2, URGCP, URI1, URM1, UROD, UROS, USB1, USE1, USF1, USF2, USH1G, USHBP1, USO1, USP10, USP11, USP12, USP13,
USP14, USP15, USP16, USP18, USP19, USP2, USP2-AS1, USP20, USP22, USP24, USP25, USP27X, USP28, USP3, USP30, USP31, USP32, USP33, USP34, USP34-DT, USP35, USP36, USP37, USP38, USP38-DT,
USP39, USP4, USP40, USP42, USP43, USP44, USP45, USP46, USP47, USP48, USP49, USP5, USP53, USP54, USP6NL, USP7, USP8, USP9X, USPL1, UTP11, UTP14A, UTP15, UTP18, UTP20, UTP23,
UTP25, UTP3, UTP4, UTP6, UTRN, UTS2B, UVRAG, UVSSA, UXS1, UXT, VAC14, VAMP1, VAMP2, VAMP3, VAMP4, VAMP7, VAPA, VAPB, VARS1, VARS2, VASN, VASP, VAT1, VAV2, VAV3,
VAX2, VCF1, VCF2, VCL, VCP, VCPIP1, VCPKMT, VDAC1, VDAC2, VDAC3, VEGFA, VEGFB, VEGFD, VEPH1, VESTAR, VEZT, VGF, VGLL4, VHL, VIL1, VILL, VIP, VIPAS39, VIRMA, VIRMA-DT,
VKORC1, VKORC1L1, VMA12, VMA22, VMAC, VMP1, VNN3P, VPS11, VPS13A-AS1, VPS13B, VPS13B-DT, VPS13C, VPS13D, VPS16, VPS18, VPS25, VPS26B, VPS26C, VPS28, VPS29, VPS33A, VPS33B, VPS33B-DT, VPS35, VPS35L,
VPS36, VPS37A, VPS37B, VPS37C, VPS37D, VPS39, VPS41, VPS45, VPS4A, VPS4B, VPS50, VPS51, VPS52, VPS53, VPS72, VPS8, VPS9D1, VRK1, VRK2, VRK3, VRTN, VSIG10, VSNL1, VSTM2A, VTA1,
VTI1A, VTI1B, VTN, VTRNA1-1, VTRNA1-2, VTRNA1-3, VWA1, VWA2, VWA3B, VWA5A, VWA5B2, VWA7, VWA8, VWA8-AS1, VWC2L, VWCE, WAC, WAPL, WAPL-DT, WARS1, WAS, WASF1, WASF2, WASF3, WASH2P,
WASHC2A, WASHC2C, WASHC2FP, WASHC4, WASHC5, WASL, WASL-DT, WBP1, WBP11, WBP2, WBP4, WDCP, WDFY1, WDFY2, WDFY3, WDFY3-AS2, WDHD1, WDPCP, WDR1, WDR11, WDR11-DT, WDR12, WDR13, WDR18, WDR20,
WDR24, WDR25, WDR26, WDR27, WDR3, WDR31, WDR33, WDR35, WDR35-DT, WDR36, WDR37, WDR38, WDR4, WDR43, WDR44, WDR45, WDR45B, WDR46, WDR47, WDR48, WDR5, WDR53, WDR54, WDR55, WDR59,
WDR5B, WDR5B-DT, WDR6, WDR62, WDR7, WDR70, WDR73, WDR74, WDR75, WDR76, WDR77, WDR81, WDR82, WDR83, WDR83OS, WDR87, WDR89, WDR90, WDR91, WDR93, WDSUB1, WDTC1, WEE1, WEE2-AS1, WFDC3,
WFIKKN1, WFS1, WHAMM, WHR1, WHRN, WIPF2, WIPI1, WIPI2, WIZ, WNK1, WNK4, WNT10A, WNT2B, WNT3, WNT5B, WNT9B, WRAP53, WRAP73, WRN, WRNIP1, WSB1, WSB2, WTAP, WTIP, WWC1,
WWC2, WWC2-AS2, WWOX, WWP1, WWP1-AS1, WWP2, WWTR1, WWTR1-AS1, XAB2, XDH, XKR4-AS1, XKR9, XNDC1N, XPA, XPC, XPNPEP1, XPNPEP3, XPO1, XPO4, XPO5, XPO6, XPO7, XPOT, XPOTP1, XRCC1,
XRCC2, XRCC3, XRCC4, XRCC5, XRCC6, XRN1, XRN2, XRRA1, XTBD1, XXYLT1, XYLB, YAE1, YAE1-DT, YAF2, YAP1, YARS1, YBEY, YBX1, YBX1P7, YBX3, YDJC, YEATS2, YEATS4, YES1, YIF1A,
YIF1B, YIPF1, YIPF2, YIPF3, YIPF4, YIPF5, YIPF6, YIPF7, YJU2B, YKT6, YLPM1, YME1L1, YOD1, YPEL1, YPEL2, YPEL3, YPEL3-DT, YPEL5, YRDC, YTHDC1, YTHDC2, YTHDF1, YTHDF2, YTHDF3, YWHAB,
YWHAE, YWHAG, YWHAH, YWHAQ, YWHAZ, YY1AP1, Y_RNA, Z82214.1, Z82244.2, Z93241.1, Z93930.3, Z94721.1, Z97653.1, Z98752.4, Z99572.1, ZAP70, ZAR1L, ZBBX, ZBED11, ZBED3, ZBED3-AS1, ZBED4, ZBED5, ZBED5-AS1, ZBED6,
ZBED8, ZBED8L, ZBTB1, ZBTB10, ZBTB11, ZBTB11-AS1, ZBTB14, ZBTB17, ZBTB18, ZBTB2, ZBTB20, ZBTB21, ZBTB22, ZBTB24, ZBTB25, ZBTB26, ZBTB3, ZBTB33, ZBTB34, ZBTB35, ZBTB37, ZBTB38, ZBTB4, ZBTB40, ZBTB41,
ZBTB42, ZBTB43, ZBTB44, ZBTB44-DT, ZBTB45, ZBTB48, ZBTB49, ZBTB5, ZBTB6, ZBTB7B, ZBTB7C, ZBTB8A, ZBTB8B, ZBTB9, ZC2HC1A, ZC2HC1C, ZC3H10, ZC3H11A, ZC3H12A, ZC3H12D, ZC3H13, ZC3H14, ZC3H15, ZC3H18, ZC3H3,
ZC3H4, ZC3H6, ZC3H7A, ZC3H7B, ZC3H8, ZC3HAV1, ZC3HC1, ZC4H2, ZCCHC10, ZCCHC14, ZCCHC17, ZCCHC18, ZCCHC2, ZCCHC4, ZCCHC7, ZCCHC8, ZCCHC9, ZCWPW1, ZCWPW2, ZDHHC1, ZDHHC11, ZDHHC12, ZDHHC14, ZDHHC16, ZDHHC17,
ZDHHC18, ZDHHC2, ZDHHC20, ZDHHC21, ZDHHC23, ZDHHC24, ZDHHC3, ZDHHC4, ZDHHC6, ZDHHC7, ZDHHC8, ZDHHC9, ZEB1, ZEB1-AS1, ZER1, ZFAND1, ZFAND2A, ZFAND2A-DT, ZFAND2B, ZFAND3, ZFAND3-DT, ZFAND4, ZFAND5, ZFAND6, ZFAS1,
ZFAT, ZFC3H1, ZFHX2, ZFHX3, ZFHX3-AS1, ZFP1, ZFP14, ZFP30, ZFP36, ZFP36L1, ZFP36L2, ZFP37, ZFP41, ZFP62, ZFP69, ZFP69B, ZFP90, ZFP91, ZFPL1, ZFPM1, ZFR, ZFR2, ZFTA, ZFTRAF1, ZFX,
ZFX-AS1, ZFY, ZFYVE1, ZFYVE21, ZFYVE26, ZFYVE27, ZFYVE28, ZFYVE9, ZG16B, ZGPAT, ZGRF1, ZHX1, ZHX1-C8orf76, ZHX2, ZHX3, ZIK1, ZKSCAN1, ZKSCAN2, ZKSCAN2-DT, ZKSCAN3, ZKSCAN4, ZKSCAN5, ZKSCAN7, ZKSCAN8, ZMAT1,
ZMAT2, ZMAT3, ZMAT5, ZMIZ1, ZMIZ1-AS1, ZMIZ2, ZMPSTE24, ZMYM2, ZMYM3, ZMYM5, ZMYM6, ZMYND11, ZMYND12, ZMYND15, ZMYND19, ZMYND8, ZNF10, ZNF100, ZNF106, ZNF107, ZNF112, ZNF114, ZNF12, ZNF121, ZNF133,
ZNF134, ZNF136, ZNF138, ZNF140, ZNF141, ZNF142, ZNF143, ZNF143-AS1, ZNF146, ZNF148, ZNF155, ZNF16, ZNF160, ZNF165, ZNF169, ZNF17, ZNF175, ZNF180, ZNF181, ZNF182, ZNF184, ZNF189, ZNF19, ZNF195, ZNF2,
ZNF20, ZNF200, ZNF202, ZNF205, ZNF211, ZNF212, ZNF213, ZNF213-AS1, ZNF214, ZNF217, ZNF219, ZNF22-AS1, ZNF221, ZNF222, ZNF223, ZNF225, ZNF225-AS1, ZNF226, ZNF227, ZNF23, ZNF230, ZNF230-DT, ZNF232, ZNF232-AS1, ZNF233,
ZNF234, ZNF235, ZNF24, ZNF248, ZNF25, ZNF25-DT, ZNF250, ZNF251, ZNF252P, ZNF253, ZNF256, ZNF26, ZNF263, ZNF264, ZNF266, ZNF267, ZNF268, ZNF271P, ZNF273, ZNF274, ZNF276, ZNF277, ZNF28, ZNF280A, ZNF280B,
ZNF280C, ZNF280D, ZNF281, ZNF282, ZNF283, ZNF284, ZNF285, ZNF286A, ZNF292, ZNF296, ZNF3, ZNF30, ZNF300, ZNF304, ZNF318, ZNF319, ZNF320, ZNF321P, ZNF322, ZNF324, ZNF324B, ZNF326, ZNF329, ZNF331, ZNF333,
ZNF335, ZNF337, ZNF337-AS1, ZNF33A, ZNF34, ZNF341-AS1, ZNF343, ZNF345, ZNF346, ZNF347, ZNF350, ZNF354A, ZNF354B, ZNF362, ZNF367, ZNF37A, ZNF37BP, ZNF382, ZNF383, ZNF384, ZNF385A, ZNF391, ZNF394, ZNF395, ZNF396,
ZNF397, ZNF398, ZNF408, ZNF41, ZNF410, ZNF414, ZNF417, ZNF419, ZNF420, ZNF425, ZNF426, ZNF426-DT, ZNF43, ZNF430, ZNF431, ZNF432, ZNF433, ZNF433-AS1, ZNF436, ZNF436-AS1, ZNF439, ZNF44, ZNF440, ZNF441, ZNF442,
ZNF443, ZNF444, ZNF449, ZNF45, ZNF451, ZNF460, ZNF460-AS1, ZNF461, ZNF468, ZNF473, ZNF48, ZNF480, ZNF484, ZNF487, ZNF490, ZNF491, ZNF493, ZNF496, ZNF497, ZNF500, ZNF501, ZNF503, ZNF507, ZNF510, ZNF511,
ZNF512, ZNF513, ZNF514, ZNF517, ZNF518A, ZNF519, ZNF521, ZNF524, ZNF525, ZNF526, ZNF527, ZNF528, ZNF528-AS1, ZNF529, ZNF529-AS1, ZNF530, ZNF540, ZNF543, ZNF544, ZNF546, ZNF547, ZNF548, ZNF549, ZNF550, ZNF551,
ZNF554, ZNF555, ZNF556, ZNF557, ZNF558, ZNF561, ZNF561-AS1, ZNF562, ZNF563, ZNF564, ZNF565, ZNF566, ZNF567, ZNF568, ZNF569, ZNF56P, ZNF57, ZNF570, ZNF571, ZNF572, ZNF573, ZNF575, ZNF576, ZNF579, ZNF580,
ZNF581, ZNF582, ZNF582-DT, ZNF583, ZNF584, ZNF585A, ZNF585B, ZNF587, ZNF587B, ZNF589, ZNF592, ZNF593, ZNF593OS, ZNF594, ZNF594-DT, ZNF596, ZNF598, ZNF599, ZNF600, ZNF605, ZNF606, ZNF606-AS1, ZNF609, ZNF610, ZNF611,
ZNF613, ZNF614, ZNF615, ZNF616, ZNF619, ZNF620, ZNF621, ZNF622, ZNF623, ZNF625, ZNF626, ZNF627, ZNF628, ZNF629, ZNF638, ZNF639, ZNF644, ZNF646, ZNF649, ZNF652, ZNF652-AS1, ZNF653, ZNF654, ZNF655, ZNF658,
ZNF66, ZNF664, ZNF668, ZNF669, ZNF670, ZNF670-ZNF695, ZNF672, ZNF674, ZNF674-AS1, ZNF675, ZNF678, ZNF680, ZNF682, ZNF684, ZNF687, ZNF687-AS1, ZNF688, ZNF689, ZNF69, ZNF691, ZNF691-DT, ZNF692, ZNF692-DT, ZNF695, ZNF696,
ZNF697, ZNF7, ZNF700, ZNF701, ZNF703, ZNF704, ZNF706, ZNF708, ZNF709, ZNF71, ZNF710, ZNF714, ZNF721, ZNF724, ZNF737, ZNF738, ZNF740, ZNF746, ZNF747, ZNF747-DT, ZNF749, ZNF75D, ZNF76, ZNF761, ZNF763,
ZNF764, ZNF765, ZNF766, ZNF767P, ZNF768, ZNF77, ZNF770, ZNF771, ZNF773, ZNF775, ZNF775-AS1, ZNF776, ZNF778, ZNF778-DT, ZNF780A, ZNF780B, ZNF781, ZNF782, ZNF783, ZNF784, ZNF785, ZNF786, ZNF787, ZNF789, ZNF79,
ZNF790, ZNF790-AS1, ZNF791, ZNF792, ZNF799, ZNF8, ZNF8-DT, ZNF8-ERVK3-1, ZNF800, ZNF805, ZNF808, ZNF81, ZNF813, ZNF816, ZNF816-ZNF321P, ZNF821, ZNF823, ZNF827, ZNF829, ZNF830, ZNF833P, ZNF837, ZNF839, ZNF84, ZNF84-DT,
ZNF841, ZNF844, ZNF845, ZNF85, ZNF850, ZNF850-DT, ZNF852, ZNF853, ZNF860, ZNF862, ZNF875, ZNF878, ZNF879, ZNF888, ZNF891, ZNF892, ZNF91, ZNF92, ZNF93, ZNFX1, ZNG1A, ZNG1B, ZNG1C, ZNG1E, ZNG1F,
ZNHIT1, ZNHIT2, ZNHIT3, ZNHIT6, ZNRD2, ZNRF1, ZNRF2, ZNRF3, ZPR1, ZRANB2, ZRANB2-DT, ZRANB3, ZRSR2, ZSCAN12, ZSCAN16, ZSCAN16-AS1, ZSCAN2, ZSCAN20, ZSCAN21, ZSCAN22, ZSCAN23, ZSCAN25, ZSCAN26, ZSCAN29, ZSCAN30,
ZSCAN31, ZSCAN5A, ZSCAN5A-AS1, ZSCAN9, ZSWIM1, ZSWIM3, ZSWIM4, ZSWIM6, ZSWIM7, ZSWIM8, ZSWIM9, ZUP1, ZW10, ZWILCH, ZWINT, ZXDC, ZYG11A, ZYX, ZZEF1, ZZZ3
